Disease: Loeys-Dietz syndrome 3
Species: Rattus norvegicus
Database: Rat Genome Database disease ontology annotations
Description: A Loeys-Dietz syndrome that has material basis in heterozygous mutation in the SMAD3 gene on chromosome 15q.
Identifier: DOID:0070237
Synonyms: ANEURYSM-OSTEOARTHRITIS SYNDROME; aneurysms-osteoarthritis syndrome; LDS1C; LDS3; LOEYS-DIETZ SYNDROME, TYPE 1C; Loeys-Dietz syndrome with osteoarthritis
Parent terms: is a Loeys-Dietz syndrome
Evidence codes: ISO sequence orthology

Genes annotated directly (1):
- Smad3 (SMAD family member 3): ISO from OMIM; ISO from ClinVar PMID:11224571
